# Inhba

Organism: Mus musculus
Source: miEAA, miRTarBase mature

microRNAs (3):
mmu-miR-503-5p, mmu-miR-1264-3p, mmu-miR-30a-5p
